omega-amidase activity
Bos taurus, Gene Ontology annotations

Catalysis of the reaction: a monoamide of a dicarboxylic acid + H2O = a dicarboxylate + NH4+. Substrates include 2-oxosuccinamate and 2-oxoglutaramate, which get converted to oxaloacetate and 2-oxoglutarate, respectively.

Identifier: GO:0050152
Synonyms: w-amidase activity
Parent terms: is a hydrolase activity, acting on carbon-nitrogen (but not peptide) bonds, in linear amides
Child terms with annotated genes: 2-oxoglutaramate amidase activity (1)
Aspect: molecular function
Evidence codes: IBA biological aspect of ancestor; IEA electronic annotation; ISS sequence or structural similarity

Genes annotated directly (1):
- NIT2 (nitrilase family member 2): enables, IEA; IBA; ISS
